Organism: Sus scrofa
Source: Gene Ontology annotations
Aspect: biological process
Evidence codes: IEA electronic annotation

Genes annotated directly (2):
- MYOCD (myocardin): involved in, IEA
- RBP4 (retinol binding protein 4): involved in, IEA

GO term: urinary bladder development
The process whose specific outcome is the progression of the urinary bladder over time, from its formation to the mature structure. The urinary bladder is an elastic, muscular sac situated in the anterior part of the pelvic cavity in which urine collects before excretion.
Identifier: GO:0060157
Parent terms: is a animal organ development; part of renal system development
